Organism: Homo sapiens
Source: Enrichr library Rare Diseases AutoRIF ARCHS4 Predictions
Set type: genes associated with a disease
Resource: https://amp.pharm.mssm.edu/geneshot/

Genes (200):
ADA2, ADCY7, ADGRE5, AKNA, AOAH, APBB1IP, APOL3, APOL6, ARAP1, ARHGAP25, ARHGAP27, ARHGAP30, ARHGAP4, ARHGAP45, ARHGAP9, ARHGEF1, ARID5A, ARRB2, BCL3, BTN3A1, BTN3A3, C1QC, C2, CARD11, CARMIL2,
CCDC88B, CCDC88C, CCR1, CCR5, CCR7, CD14, CD247, CD28, CD3E, CD48, CD53, CD6, CD68, CD7, CDC42SE1, CORO1A, CORO7, CSF1R, CSK, CTD-2207O23.3, CTSS, CYBB, CYTH1, CYTH4, DEF6,
DENND1C, DENND2D, DHX58, DOCK10, DOCK2, DOCK8, DPEP2, EFHD2, EHBP1L1, ELF4, EMILIN2, EML3, ERAP1, ETS1, FCGRT, FGD2, FGD3, FMNL1, FYB1, GAK, GBP2, GIMAP1-GIMAP5, GIMAP5, GMIP, GPSM3,
GRK2, HCK, HCLS1, HLA-A, HLA-B, HLA-E, IKZF1, IL10RA, IL16, IL17RA, IL4R, IL6R, INPP5D, IRF1, ISY1-RAB43, ITGAL, ITGAM, ITGAX, ITK, JAK3, JUNB, KCNQ1, KHNYN, KLF13, KLF2,
LAPTM5, LCP1, LCP2, LGALS9, LILRB2, LIMD2, LITAF, LRCH4, LSP1, MAN2B1, MGAT1, MLLT6, MPEG1, MYO1F, MYO1G, MYO9B, NCF2, NCKAP1L, NFKB2, NINJ1, NLRC5, NPL, OSCAR, P2RY8, PARP10,
PARP12, PARVG, PIK3AP1, PIK3CD, PIK3IP1, PIK3R5, PILRA, PLCB2, PLEKHO2, PPM1M, PRKCD, PRKCH, PSD4, PSTPIP1, PTPN6, PTPRC, RAC2, RAPGEF1, RASA3, RASAL3, RASGRP2, RASSF5, RBL2, RELB, RHBDF2,
RHOG, RIN3, RNF166, RNF213, RP11-488L18.4, RPS6KA1, RUNX3, SAMHD1, SASH3, SBNO2, SELPLG, SH3BP1, SH3TC1, SIGLEC1, SIGLEC9, SIPA1, SLC15A3, SLCO2B1, SMAP2, SPI1, STAT6, STK4, STX11, STXBP2, SUN2,
TAGAP, TAP1, TBC1D10C, TBC1D2B, TCF7, TCIRG1, TEP1, TGFB1, TGOLN2, THEMIS2, TLR2, TMC6, TMC8, TNFRSF14, TNFRSF1B, TRAF3IP3, TRAPPC10, TYMP, UNC93B1, VAV1, VSIR, WAS, WDR81, WIPF1, ZAP70

Gene set: Amyloidosis nodular localized cutaneous
